Organism: Homo sapiens
Source: Enrichr library Rummagene transcription factors
Set type: gene sets mined from supplementary tables of open-access papers
Resource: https://rummagene.com/

Genes (80):
- PIKFYVE (phosphoinositide kinase, FYVE-type zinc finger containing)
- KMT2C (lysine methyltransferase 2C)
- TTN (titin)
- RB1 (RB transcriptional corepressor 1)
- GRIN2B (glutamate ionotropic receptor NMDA type subunit 2B)
- TMEM168 (transmembrane protein 168)
- ELL (elongation factor for RNA polymerase II)
- KCNH5 (potassium voltage-gated channel subfamily H member 5)
- OR8D1 (olfactory receptor family 8 subfamily D member 1)
- NDST4 (N-deacetylase and N-sulfotransferase 4)
- ADGRV1 (adhesion G protein-coupled receptor V1)
- DCAF6 (DDB1 and CUL4 associated factor 6)
- CDH18 (cadherin 18)
- ZAN (zonadhesin)
- BCAN (brevican)
- MUC16 (mucin 16, cell surface associated)
- PKHD1L1 (PKHD1 like 1)
- MYO15A (myosin XVA)
- ZNF831 (zinc finger protein 831)
- STAB2 (stabilin 2)
- CELSR3 (cadherin EGF LAG seven-pass G-type receptor 3)
- MED12 (mediator complex subunit 12)
- DCHS1 (dachsous cadherin-related 1)
- MUC4 (mucin 4, cell surface associated)
- MYH1 (myosin heavy chain 1)
- DNAH7 (dynein axonemal heavy chain 7)
- DYTN (dystrotelin)
- SDK2 (sidekick cell adhesion molecule 2)
- XIRP2 (xin actin binding repeat containing 2)
- TENM3 (teneurin transmembrane protein 3)
- TERB1 (telomere repeat binding bouquet formation protein 1)
- CSMD3 (CUB and Sushi multiple domains 3)
- SPATA31D1 (SPATA31 subfamily D member 1)
- PLXNB2 (plexin B2)
- SCN10A (sodium voltage-gated channel alpha subunit 10)
- UNC13C (unc-13 homolog C)
- TENM1 (teneurin transmembrane protein 1)
- PCLO (piccolo presynaptic cytomatrix protein)
- AK7 (adenylate kinase 7)
- CHD9 (chromodomain helicase DNA binding protein 9)
- KCNMB3 (potassium calcium-activated channel subfamily M regulatory beta subunit 3)
- COL24A1 (collagen type XXIV alpha 1 chain)
- LAMA5 (laminin subunit alpha 5)
- DNAH14 (dynein axonemal heavy chain 14)
- HERC2 (HECT and RLD domain containing E3 ubiquitin protein ligase 2)
- DNAH5 (dynein axonemal heavy chain 5)
- HUWE1 (HECT, UBA and WWE domain containing E3 ubiquitin protein ligase 1)
- SCN1A (sodium voltage-gated channel alpha subunit 1)
- OTOGL (otogelin like)
- DLGAP1 (DLG associated protein 1)
- NECTIN3 (nectin cell adhesion molecule 3)
- SLC17A4 (solute carrier family 17 member 4)
- NCF4 (neutrophil cytosolic factor 4)
- DMRTC2 (DMRT like family C2)
- MED12L (mediator complex subunit 12L)
- CSMD2 (CUB and Sushi multiple domains 2)
- LRP1B (LDL receptor related protein 1B)
- SPOCD1 (SPOC domain containing 1)
- SCN9A (sodium voltage-gated channel alpha subunit 9)
- HRNR (hornerin)
- KCND1 (potassium voltage-gated channel subfamily D member 1)
- RSF1 (remodeling and spacing factor 1)
- RBM47 (RNA binding motif protein 47)
- SH3KBP1 (SH3 domain containing kinase binding protein 1)
- TP53 (tumor protein p53)
- DCHS2 (dachsous cadherin-related 2)
- FLNA (filamin A)
- IL17RA (interleukin 17 receptor A)
- ADGRB1 (adhesion G protein-coupled receptor B1)
- CHST15 (carbohydrate sulfotransferase 15)
- TMEM132D (transmembrane protein 132D)
- FSIP2 (fibrous sheath interacting protein 2)
- HYDIN (HYDIN axonemal central pair apparatus protein)
- IL7R (interleukin 7 receptor)
- PSME4 (proteasome activator subunit 4)
- GLI3 (GLI family zinc finger 3)
- HMCN1 (hemicentin 1)
- MAP1S (microtubule associated protein 1S)
- THADA (THADA armadillo repeat containing)
- ABCA13 (ATP binding cassette subfamily A member 13)

Set: PMC8302638-41467 2021 24677 MOESM4 ESM.xlsx-S1 LMS SNV-Supplementary Data 1 Most Recurrent Non-Synonymous Point Mutations In LMS TP63
Study: PMC8302638
